# JNK cascade

Organism: Sus scrofa
Source: Gene Ontology annotations
Aspect: biological process
Evidence codes: IBA biological aspect of ancestor; IEA electronic annotation

A MAPK cascade containing at least the JNK (MAPK8) MAP kinase. It starts with the activation of JUN3K (a MAPK3K), which activates JNKK a MAP2K), which in turn activates JNK. The cascade can also contain an additional tier: the upstream MAP4K. The kinases in each tier phosphorylate and activate the kinases in the downstream tier. The JNK cascade is activated by stress signals, as well as by G protein-coupled receptors, growth factors, and cytokines, and results in cellular responses such as cell proliferation, cell differentiation, apoptosis and inflammation.

Genes annotated directly (3):
- MAP3K11 (mitogen-activated protein kinase kinase kinase 11): involved in, IBA; IEA
- MAP3K12 (mitogen-activated protein kinase kinase kinase 12): involved in, IEA; IBA
- MAP3K5 (mitogen-activated protein kinase kinase kinase 5): involved in, IBA; IEA

Genes annotated directly: involved in, IBA (7):
- MAP2K5 (mitogen-activated protein kinase kinase 5)
- MAP2K7 (mitogen-activated protein kinase kinase 7)
- MAP3K15 (mitogen-activated protein kinase kinase kinase 15)
- MAP3K6 (mitogen-activated protein kinase kinase kinase 6)
- MAPK8IP1 (mitogen-activated protein kinase 8 interacting protein 1)
- MAPK8IP2 (mitogen-activated protein kinase 8 interacting protein 2)
- MAPK9 (mitogen-activated protein kinase 9)

Genes annotated directly: involved in, IEA (10):
- ATF2 (activating transcription factor 2)
- DAXX (death domain associated protein)
- JUN (Jun proto-oncogene, AP-1 transcription factor subunit)
- LRRK2 (leucine rich repeat kinase 2)
- MAP3K13 (mitogen-activated protein kinase kinase kinase 13)
- MAP3K20 (mitogen-activated protein kinase kinase kinase 20)
- MAP4K1 (mitogen-activated protein kinase kinase kinase kinase 1)
- NFKB1 (nuclear factor kappa B subunit 1)
- TLR3 (toll like receptor 3)
- TLR7 (toll like receptor 7)

Identifier: GO:0007254
Synonyms: c-Jun N-terminal kinase cascade; MAPK8 cascade
Parent terms: is a MAPK cascade
